# U4 snRNA 3'-end processing

Organism: Drosophila melanogaster
Source: Gene Ontology annotations
Aspect: biological process
Evidence codes: IBA biological aspect of ancestor

Any process involved in forming the mature 3' end of a U4 snRNA molecule.

Genes annotated directly: involved in, IBA (7):
Mtr3, Rrp4, Rrp40, Rrp42, Rrp45, Rrp46, Ski6

Identifier: GO:0034475
Synonyms: U4 snRNA 3' end processing
Parent terms: is a snRNA 3'-end processing
